Organism: Caenorhabditis elegans
Source: WormEnrichr library GO Biological Process 2018
Set type: genes annotated to a Gene Ontology biological process

Genes (9):
crn-4, eri-1, exos-3, M02B7.2, exos-7, exos-8, exos-2, exos-9, R02D3.8

Gene set: exonucleolytic trimming to generate mature 3'-end of 5.8S rRNA from tricistronic rRNA transcript (SSU-rRNA, 5.8S rRNA, LSU-rRNA) (GO:0000467)
